Organism: Homo sapiens
Source: miEAA, NPInter precursor

microRNAs (5):
hsa-mir-148a, hsa-mir-148b, hsa-mir-222, hsa-mir-24-1, hsa-mir-448

microRNA set: NONHSAG003507
